# herpes simplex

Organism: Xenopus tropicalis
Source: Alliance of Genome Resources disease annotations
Evidence codes: IEA electronic annotation

A viral infectious disease that results in formation of lesions, located in mouth, located in face, located in genitalia, or located in hands, has material basis in Human herpesvirus 1 (Simplexvirus humanalpha1) or 2 (Simplexvirus humanalpha2), which are transmitted by direct contact with an active lesion or body fluid of an infected person.

Associated genes (10):
- rpl30 (ribosomal protein L30): implicated via orthology, IEA based on RPL30 (Hsa)
- mbl2 (mannose binding lectin 2): marker via orthology, IEA based on MBL2 (Hsa) | implicated via orthology, IEA based on MBL2 (Hsa)
- vwf (von Willebrand factor): implicated via orthology, IEA based on VWF (Hsa)
- calcr (calcitonin receptor): implicated via orthology, IEA based on Calcr (Rno)
- calcb (calcitonin-related polypeptide beta): implicated via orthology, IEA based on Calca (Rno)
- tlr2 (toll like receptor 2): marker via orthology, IEA based on Tlr2 (Rno)
- LOC100485927 (toll-like receptor 2 type-2): marker via orthology, IEA based on Tlr2 (Rno)
- irf5 (interferon regulatory factor 5): implicated via orthology, IEA based on IRF5 (Hsa)
- apoe (apolipoprotein E): implicated via orthology, IEA based on APOE (Hsa)
- tlr9 (toll like receptor 9): marker via orthology, IEA based on Tlr9 (Rno)

Further genes annotated to more specific terms (3):
- stat4 (signal transducer and activator of transcription 4)
- traf3 (TNF receptor associated factor 3)
- ifng (interferon gamma)

Identifier: DOID:8566
Synonyms: Herpesvirus hominis disease
Parent terms: is a Viral Skin Diseases; is a Herpesviridae Infections
Child terms with annotated genes: herpes simplex virus keratitis (1); genital herpes (1); Herpes Simplex Encephalitis (1); eczema herpeticum (1)
